# juxtaparanode region of axon

Organism: Sus scrofa
Source: Gene Ontology annotations
Aspect: cellular component
Evidence codes: IBA biological aspect of ancestor; IEA electronic annotation

A region of an axon near a node of Ranvier that is between the paranode and internode regions.

Genes annotated directly (6):
- KCNA1 (potassium voltage-gated channel subfamily A member 1): is active in, IBA | located in, IEA
- DLG2 (discs large MAGUK scaffold protein 2): located in, IEA
- LGI3 (leucine rich repeat LGI family member 3): located in, IEA
- CNTN2 (contactin 2): located in, IEA
- SPTBN4 (spectrin beta, non-erythrocytic 4): is active in, IEA
- KCNAB1 (potassium voltage-gated channel subfamily A regulatory beta subunit 1): is active in, IBA

Identifier: GO:0044224
Synonyms: juxtaparanodal region; juxtaparanode
Parent terms: is a cellular anatomical structure; part of main axon
